# double-stranded RNA immune receptor activity

Organism: Mus musculus
Source: Gene Ontology annotations
Aspect: molecular function
Evidence codes: IDA direct assay; IEA electronic annotation; ISO sequence orthology; ISS sequence or structural similarity

Combining with a double-stranded RNA and transmitting the signal to initiate an innate immune response.

Genes annotated directly (1):
- Nlrp6 (NLR family, pyrin domain containing 6): enables, IDA PMID:34678144; ISS; IEA; ISO

Further genes annotated to more specific terms (1):
- Zbp1 (Z-DNA binding protein 1)

Identifier: GO:7770072
Synonyms: dsRNA immune receptor activity
Parent terms: is a pattern recognition receptor activity
Child terms with annotated genes: left-handed Z-RNA immune receptor activity (1)
